Organism: Escherichia coli K-12
Source: Gene Ontology annotations
Aspect: biological process
Evidence codes: IDA direct assay; IEA electronic annotation

Genes annotated directly (3):
- btuB (cobalamin outer membrane transporter): involved in, IEA
- mscL (large conductance mechanosensitive channel): acts upstream of or within, IDA PMID:7511799
- ompA (outer membrane protein A): involved in, IDA PMID:10636850

Further genes annotated to more specific terms (206):
satP, cirA, adeP, mdtK, ybdG, yebZ, bcr, yihO, ompN, mngA, fhuA, fhuF, yidE, kefF, kup, afuC, dtpB, ccmE, cusB, yicJ, fecC, kch, nuoF, cyoC, cyoD,
lacY, hyfD, glcA, nikA, kgtP, setA, pntA, yagG, nuoJ, ompC, atpG, ccmD, putP, cyoA, cusF, ybhL, gntP, kdgT, mdfA, mgtA, cysZ, trkG, uidB, nuoN, cusA,
atpH, atpE, fhuD, dppA, plaP, fhuE, nikE, atpB, dppB, hyfI, yihP, efeB, hycC, setC, fhuB, feoB, ynaI, CopA(Z), kefG, sapD, nikC, zntB, fecD, yfbS, mscS,
nuoA, fieF, fepG, nhaA, yneE, nuoK, zupT, hycG, atpD, puuP, artI, dtpD, nikD, fepB, znuB, nuoE, fruA, znuA, dtpA, ybiO, lldP, motB, tehA, kdpC, fecE,
ybaL, yobA, fes, yrbG, kefC, fepA, ydfJ, nuoB, codB, ybjL, fepD, tolC, panF, phoE, ccmB, frwC, atpA, pqqU, cyoB, ybhF, cydC, znuC, feoC, cvrA, kdpF,
yfeO, exbB, hycE, nrfE, dppD, zntA, fiu, nuoL, nfeF, gudP, pitA, clcB, chaA, garP, dgoT, yjbB, trkA, trkH, tcyJ, cydD, ccmA, pntB, ccmC, fhuC, nhaB,
hyfB, entS, ftnA, clcA, dppF, dppC, nuoH, ompF, fepC, mscK, ndh, mscM, acrB, atpF, yccA, nikB, mppA, yddL, motA, tisB, mdtM, tonB, yaaJ, mntH, glnH,
nuoM, artJ, ybhR, yjcE, melB, nuoG, zitB, setB, ybhS, ccmF, fepE, crcB, cusC, hyfG, proP, rcnA, frvB, dtpC, fecA, kefB, yddB, fecB, gltP, copA, tdcC,
bfr, nuoC, kdpB, kdpA, corA, mntP

GO term: monoatomic ion transport
The directed movement of a monoatomic ion into, out of or within a cell, or between cells, by means of some agent such as a transporter or pore. Monatomic ions (also called simple ions) are ions consisting of exactly one atom.
Identifier: GO:0006811
Parent terms: is a transport
Child terms with annotated genes: monoatomic cation transport (184); monoatomic anion transport (8); monoatomic ion transmembrane transport (170)
